COPII receptor activity
Drosophila melanogaster, Gene Ontology annotations

Binding specifically to a substance (cargo) to deliver it to a COPII transport vesicle. Cargo receptors span a membrane (either the plasma membrane or a vesicle membrane), binding simultaneously to cargo molecules and coat adaptors, to efficiently recruit soluble proteins to nascent vesicles.

Identifier: GO:0097020
Parent terms: is a cargo receptor activity
Aspect: molecular function
Evidence codes: IBA biological aspect of ancestor; IEA electronic annotation

Genes annotated directly (1):
- CG3500 (uncharacterized protein): enables, IEA; IBA
